Liver_Sawada05_12genes
Homo sapiens, GeneSigDB

TABLE 5 Category/Function of Down-Regulated Phospholipidosis-Related Genes Note. The above probe sets were down-regulated by more than 6 out of 12 compounds that induced phospholipidosis. The category/function of each probe set was obtained from the NetAffx and HumanPSD databases. The two columns on the far right indicate the number of compounds out of 12 that down-regulated genes in HepG2 cells after 6 or 24 h of treatment.

Tissue: Liver
Study organism: Human
Platform: affy_U133A
Source paper: PMID 15342952, Table51

Genes (8):
AP1S1, DKK1, EDN1, IER3, MT1X, SLC2A3, TAGLN, TMCC1
